Organism: Homo sapiens
Source: GenCC gene-disease validity submissions

Genes (1):
- POT1 (protection of telomeres 1): limited (autosomal recessive, Ambry Genetics); limited (autosomal recessive, G2P) PMID:27013236

Disease: cerebroretinal microangiopathy with calcifications and cysts 3
Identifier: MONDO:0957264
